PMC4904359-12915 2016 267 MOESM12 ESM.xlsx-TPRX1 UP-All Significantly Up Regulated Genes Determined By DESeq2 Fold Change Greater Than 1 25 Going Up To An FPKM Of At Least 2
Homo sapiens, Enrichr library Rummagene signatures

Study: PMC4904359
Set type: gene sets mined from supplementary tables of open-access papers
Resource: https://rummagene.com/

Labelled up (259):
KIF18B, RHOBTB3, PSG6, MAN2A1, PCNA, PSG1, CCN2, KLHL7, BLM, MAD2L1, MID1, ZWINT, PSG8, STXBP2, ELFN2, MCAM, CCNE2, NCAPH, AURKA, CEACAM5, HES1, LTBP2, ITGA8, CDKN3, LCE1C,
TMPO, KIF20B, GPR155, NUSAP1, BCL2A1, PHTF2, PKIA, INPP5F, KIF23, PTTG2, RBM14, PLK4, PRKG2, TPM1, POLR3G, RFC4, PBK, CDC45, TONSL, DSN1, CDC6, TUBA4A, NR4A1, PSG9, PPFIBP2,
CDCA7, ST3GAL5, APBB1, SLC25A40, NMB, PSG4, CEACAM1, FAM171A1, UBE2S, MMP3, LMNB1, ABCC5, ANKRD1, CDK1, MTFR2, H2AX, XRCC2, CLU, SKA3, ENPP1, PMCHL2, PARPBP, KIF18A, NRGN, TRHDE,
ID3, PMCH, SIRPA, SLC7A8, SLC12A8, PTTG1, CBX5, PIAS2, CEP70, PLK1, CCN4, TSPAN13, CCDC152, TMEM217B, UHRF1, TOP2A, PSG7, KIF11, ATP1B1, GPR3, MCM8, ALG6, GPX3, RAD18, CDC20,
NEO1, TBX5, WDR62, ASF1B, PRELP, TSHZ1, EPHB1, CEACAM6, TBC1D31, BUB1B, DTL, VCAN, NKIRAS1, MT2A, HGF, LIPE, TGFB3, GLCE, COL8A1, ARMH4, DDIAS, AGFG2, SYTL3, FEN1, USP13,
PRR11, MLLT11, FMOD, PC, ASPM, CPA4, CDH24, FRZB, FAM229B, BRSK1, ARSI, KNL1, APBA1, POLQ, EXO1, PAPPA, ESAM, PRADC1, FANCM, HOXB8, ATPSCKMT, MCM3, MT1X, CEMIP, CKS2,
GALR2, XYLT1, KIF20A, CRYAB, RBL1, SESN3, SPICE1, ID1, SHCBP1, CCNB1, GRAMD1C, SMC2, CEACAM21, LCE1E, ERCC5, CHAC2, NECTIN1, APCDD1, ARB2A, SHMT1, TMEM200A, CEACAM7, DIXDC1, ANLN, MARCHF3,
TIMM21, CRYZ, SACK1D, CERK, DUSP1, CXCL5, C2CD2, GINS4, LOXL4, DLGAP5, FAM171B, CDC25C, USP37, MIOS, ABCD3, SSX2IP, HSPB3, RAMP1, SLCO4A1, ACO1, CCDC77, GPATCH11, RALGPS2, PEG10, ERCC6L,
ATAD2, DPYSL3, ESCO2, KPNA2, KCTD12, MCM10, MND1, HSPA2, TMEM217, TDP1, TM4SF1, ATP6V0E2, RAD54B, ARL3, PSG3, GALNT18, GXYLT2, SCARA3, CASP9, ORC1, PTTG3P, WDR76, PTPN22, CROT, ZNF185,
H2AZ1, CEP78, MMP10, COMP, TNFRSF11B, INCENP, NCAPD3, MCM6, LXN, UBE2C, HEXIM2, LCE1B, DPF1, RBM14-RBM4, E2F1, ABHD10, PIK3CB, RPS6KA1, ABHD17C, CXCL6, PMCHL1, IRX5, ITGA6, CDKN2C, CXCL12,
HEG1, KLF5, DEPDC1, ERRFI1, LRRC15, CDCA3, NT5DC2, SORT1, ADGRA3
